NUP85
Homo sapiens, Harmonizome dataset Pathway Commons Protein-Protein Interactions

nucleoporin 85kDa. This gene encodes a protein component of the Nup107-160 subunit of the nuclear pore complex. Nuclear pore complexes are embedded in the nuclear envelope and promote bidirectional transport of macromolecules between the cytoplasm and nucleus. The encoded protein can also bind to the C-terminus of chemokine (C-C motif) receptor 2 (CCR2) and promote chemotaxis of monocytes, thereby participating in the inflammatory response. Alternative splicing results in multiple transcript variants. [provided by RefSeq, Dec 2014] (NCBI Entrez Gene Database, 79902)

Link: http://www.ncbi.nlm.nih.gov/gene/79902
Set type: interacting protein
Association: protein-protein associations from low-throughput or high-throughput protein-protein interaction data
Measurement: association by data aggregation

Genes (254):
EIF4E, CALU, NEK7, HADHA, IKZF1, ESPL1, TTF2, KPNA5, PPP6R3, PDCD2, HJURP, NUP188, TUBG1, SRRM2, SMN2, PML, ERLIN2, GEMIN7, SYNE2, STK25, CCT3, YLPM1, ATG2B, RBM22, NUP155,
GCK, U2AF2, KPNA2, GEMIN2, PIK3R2, DDX27, AIFM1, HHIP, DNAJA1, SLBP, DHX38, PPP6R1, ANKRD52, SNUPN, HEATR1, IGF2BP3, UTP14A, XAB2, MCM6, NUP93, SMC4, DDX20, ANKRD28, SRSF2, MSH6,
HDAC11, ACIN1, SNRPG, CPSF1, NXF1, EGFR, GEMIN5, IFRD2, PHIP, ATAD2, VIM, NUP43, TTC27, KPNA4, PARP1, NUP107, SF3B2, SRSF7, CDC40, GEMIN4, CPSF3, RBM12B-AS1, SEC16A, NDUFA10, AKAP8L,
SF3A1, HSD17B12, CCNB2, SRSF9, SRRM1, MYCBP2, POLR2B, XPO1, DDX41, POM121, STAG2, AGPS, NUP160, MAIP1, SLC39A7, ZNF326, RBM8A, FANCI, USP44, ADNP, ETV5, OBI1, PPAN, RNPS1, DNAJB11,
AHCTF1, CCNB1, MLF2, CETN3, CAD, ALYREF, SMC3, UTP6, GCN1, CPT1A, IPO8, RB1, SRSF6, SNRPE, POLR2A, SLC25A42, RBM14, GCKR, U2AF1, NUP98, STIP1, SUGT1, SNRPD3, NUP153, CPSF2,
DHX33, NUP133, SRSF11, DNAJB2, NUP37, PWP2, AKAP8, SEH1L, MCCC2, EEF1G, EED, UBC, USP36, RAN, NUP35, PPP5C, CEBPZ, NUP205, CETN2, LGALS3BP, LIN28B, DNAJA2, ZFR, UTP18, DCTN3,
DNAJB6, DYNC1LI1, HUWE1, GCFC2, KDM1A, WDR36, KRR1, KPNA3, RABL6, STAG1, THRAP3, NOP2, PIK3R1, SNW1, UTP4, YARS2, BCLAF1, GBF1, F7, SNRPD2, SRSF5, CDK1, NUP62, KPNB1, USP49,
UBR5, MDN1, YBX3, GEMIN6, SNRPB, KPNA1, MPND, RRP12, TBL3, RPN1, MAGOH, DNTTIP2, DKC1, FBXO6, GNL2, SMC1A, RCN1, CHD4, EBNA1BP2, PAXBP1, CCT4, NUDCD1, SNRPD1, RBM28, PDCD11,
SRSF4, ZMYM2, AGO2, SON, WDR33, NEK6, H3C2, PRPF6, RANBP2, DNAJA3, BDH1, RIF1, SRSF1, UPF3B, SNRPF, YBX2, COPA, WRNIP1, LRPPRC, SLC38A12, TFIP11, WDR3, WDR74, CLPB, PNN,
NOP56, IPO7, SHPRH, SHCBP1, DICER1, CETN1, RBM34, PHAX, RCN2, SEC13, PPP6R2, NCBP2, H1-10, IPO9, BAZ1B, SRSF3, PES1, PRKACA, NCBP1, ATP2A3, BAG2, FKBP5, RCOR2, NUP88, PRKDC,
PPM1G, NEK9, RUNX1, IK
